SDC2
Homo sapiens, miEAA, miRTarBase mature

microRNAs (22):
hsa-miR-2467-3p, hsa-miR-3125, hsa-miR-3150b-3p, hsa-miR-3179, hsa-miR-3202, hsa-miR-3616-3p, hsa-miR-3916, hsa-miR-4436b-3p, hsa-miR-4476, hsa-miR-4632-5p, hsa-miR-4784, hsa-miR-495-3p, hsa-miR-5688, hsa-miR-577, hsa-miR-6735-5p, hsa-miR-6847-5p, hsa-miR-6859-5p, hsa-miR-6876-5p, hsa-miR-6879-5p, hsa-miR-7-1-3p, hsa-miR-7-2-3p, hsa-miR-7843-5p
